centronuclear myopathy 6 with fiber-type disproportion
Xenopus tropicalis, Alliance of Genome Resources disease annotations

An autosomal recessive centronuclear myopathy that is characterized by onset in infancy or early childhood of slowly progressive centronuclear myopathy that has material basis in homozygous or compound heterozygous mutation in the ZAK gene on 2q31.1.

Identifier: DOID:0111221
Synonyms: CNM6
Parent terms: is a autosomal recessive centronuclear myopathy
Evidence codes: IEA electronic annotation

Associated genes (1):
- map3k20 (mitogen-activated protein kinase kinase kinase 20): implicated via orthology, IEA based on MAP3K20 (Hsa)
